GO term: positive regulation of eosinophil degranulation
Species: Macaca mulatta
Database: Gene Ontology annotations
Description: Any process that activates or increases the frequency, rate or extent of eosinophil degranulation.
Identifier: GO:0043311
Synonyms: positive regulation of eosinophil granule exocytosis; up regulation of eosinophil degranulation; up-regulation of eosinophil degranulation; upregulation of eosinophil degranulation
Parent terms: is a positive regulation of myeloid leukocyte mediated immunity; is a positive regulation of leukocyte degranulation; is a regulation of eosinophil degranulation; is a positive regulation of immune response
Regulates: positively regulates eosinophil degranulation
Aspect: biological process
Evidence codes: IEA electronic annotation

Genes annotated directly (1):
- F2RL1 (F2R like trypsin receptor 1): involved in, IEA
